NatA complex
Canis lupus familiaris, Gene Ontology annotations

A conserved complex that catalyzes the transfer of an acetyl group to an N-terminal Ser, Ala, Gly, or Thr residue of a protein acceptor molecule. In Saccharomyces the complex includes Nat1p and Ard1p, and may contain additional proteins.

Identifier: GO:0031415
Synonyms: N-terminal acetyltransferase A complex
Parent terms: is a N-terminal protein acetyltransferase complex
Aspect: cellular component
Evidence codes: IBA biological aspect of ancestor; IEA electronic annotation

Genes annotated directly (5):
- RENBP (renin binding protein): part of, IEA; IBA
- NAA15 (N-alpha-acetyltransferase 15, NatA auxiliary subunit): part of, IBA; IEA
- NAA50 (N-alpha-acetyltransferase 50, NatE catalytic subunit): part of, IBA; IEA
- NAA11 (N-alpha-acetyltransferase 11, NatA catalytic subunit): part of, IEA; IBA
- NAA16 (N-alpha-acetyltransferase 16, NatA auxiliary subunit): part of, IEA
